BIOCARTA_IL17_PATHWAY
Homo sapiens, MSigDB C2, Enrichment Map gene sets

Genes (13):
- CD3E (CD3 epsilon subunit of T-cell receptor complex)
- IL6 (interleukin 6)
- CD2 (CD2 molecule)
- CD8A (CD8 subunit alpha)
- IL3 (interleukin 3)
- KITLG (KIT ligand)
- CD3D (CD3 delta subunit of T-cell receptor complex)
- CD34 (CD34 molecule)
- CD3G (CD3 gamma subunit of T-cell receptor complex)
- CD58 (CD58 molecule)
- CSF3 (colony stimulating factor 3)
- IL17A (interleukin 17A)
- CXCL8 (C-X-C motif chemokine ligand 8)
